# primary cutaneous T-cell non-Hodgkin lymphoma

Organism: Homo sapiens
Source: Rat Genome Database disease ontology annotations
Evidence codes: EXP inferred from experiment; IAGP association of genotype and phenotype; IEP expression pattern

A peripheral T-cell lymphoma that has material basis in a mutation of T cells.

Genes annotated directly (28):
- ARID1A (AT-rich interaction domain 1A): EXP from CTD PMID:26192916
- ATM (ATM serine/threonine kinase): EXP from CTD PMID:26192916
- BAX (BCL2 associated X, apoptosis regulator): EXP from CTD PMID:12754746
- BRAF (B-Raf proto-oncogene, serine/threonine kinase): EXP from CTD PMID:26192916
- CARD11 (caspase recruitment domain family member 11): EXP from CTD PMID:26192916
- CCL20 (C-C motif chemokine ligand 20): disease progression, IEP PMID:22048239
- CCL26 (C-C motif chemokine ligand 26): disease progression, IEP PMID:20505746
- CCR6 (C-C motif chemokine receptor 6): IEP PMID:22048239
- CD28 (CD28 molecule): EXP from CTD PMID:26192916
- CDKN2A (cyclin dependent kinase inhibitor 2A): EXP from CTD PMID:26192916 | disease progression, IAGP PMID:20118908
- CDKN2B (cyclin dependent kinase inhibitor 2B): disease progression, IAGP PMID:20118908
- CTCF (CCCTC-binding factor): EXP from CTD PMID:26192916
- CTLA4 (cytotoxic T-lymphocyte associated protein 4): EXP from CTD PMID:26258847
- DNMT3A (DNA methyltransferase 3 alpha): EXP from CTD PMID:26192916
- FAS (Fas cell surface death receptor): EXP from CTD PMID:26192916
- IL18 (interleukin 18): IEP PMID:16428475
- IL4 (interleukin 4): IEP PMID:7963654
- IRF4 (interferon regulatory factor 4): EXP from CTD PMID:26192916
- MCL1 (MCL1 apoptosis regulator, BCL2 family member): EXP from CTD PMID:12754746
- MIR22 (microRNA 22): EXP from CTD PMID:26244872
- NFKB2 (nuclear factor kappa B subunit 2): EXP from CTD PMID:26192916
- PLCG1 (phospholipase C gamma 1): EXP from CTD PMID:26192916
- PRKCQ (protein kinase C theta): EXP from CTD PMID:26192916
- RHOA (ras homolog family member A): EXP from CTD PMID:26192916
- STAT5B (signal transducer and activator of transcription 5B): EXP from CTD PMID:26192916
- TNFAIP3 (TNF alpha induced protein 3): EXP from CTD PMID:26192916
- TP53 (tumor protein p53): EXP from CTD PMID:26192916
- ZEB1 (zinc finger E-box binding homeobox 1): EXP from CTD PMID:26192916

Further genes annotated to more specific terms (26):
BCL10, BRD9, CCR4, CDKN1B, CHD3, CLU, CREBBP, HAVCR2, HIF1A, HLA-DQB1, IL2RG, IL32, KMT2C, KMT2D, MAPK1, PRKG1, PTEN, RB1, RPS6KA1, SMARCA4, SOD2, STAT4, TET2, TGFB1, TNFRSF1B,
TNFSF8

Identifier: DOID:0060061
Synonyms: cutaneous T-cell lymphoma; cutaneous T-cell lymphomas; granulomatous slack skin
Parent terms: is a peripheral T-cell lymphoma
Child terms with annotated genes: subcutaneous panniculitis-like T-cell lymphoma (1); Sezary's disease (27); mycosis fungoides (5); Lymphomatoid Papulosis (3)
